Organism: Mus musculus
Source: miEAA, miRTarBase mature

microRNAs (3):
mmu-miR-129-5p, mmu-miR-5101, mmu-miR-763

microRNA set: Rad18
